GO term: vasoactive intestinal polypeptide receptor activity
Species: Homo sapiens
Database: Gene Ontology annotations
Description: Combining with vasoactive intestinal polypeptide to initiate a change in cell activity.
Identifier: GO:0004999
Parent terms: is a G protein-coupled receptor activity
Aspect: molecular function
Evidence codes: IBA biological aspect of ancestor; IDA direct assay; IEA electronic annotation; TAS traceable author statement

Genes annotated directly (3):
- ADCYAP1R1 (ADCYAP receptor type I): enables, IEA
- VIPR2 (vasoactive intestinal peptide receptor 2): enables, IDA (part of adenylate cyclase-activating G protein-coupled receptor signaling pathway; has input GNAS) PMID:8933357; IEA; IBA
- VIPR1 (vasoactive intestinal peptide receptor 1): enables, IDA PMID:36385145; TAS PMID:8179610; IDA PMID:8390245; IEA; 1 more
